GO term: regulation of thymocyte apoptotic process
Species: Rattus norvegicus
Database: Gene Ontology annotations
Description: Any process that modulates the occurrence or rate of thymocyte death by apoptotic process.
Identifier: GO:0070243
Parent terms: is a regulation of T cell apoptotic process
Regulates: regulates thymocyte apoptotic process
Child terms with annotated genes: negative regulation of thymocyte apoptotic process (10); positive regulation of thymocyte apoptotic process (6)
Aspect: biological process
Evidence codes: ISO sequence orthology

Genes annotated directly: acts upstream of or within, ISO (4):
Vhl, Tp53, Casp8, Hif1a

Further genes annotated to more specific terms (13):
- Ada (adenosine deaminase)
- Adam8 (ADAM metallopeptidase domain 8)
- Bbc3 (Bcl-2 binding component 3)
- Blm (BLM RecQ like helicase)
- Bmp4 (bone morphogenetic protein 4)
- Efna1 (ephrin A1)
- Jak3 (Janus kinase 3)
- Nfkbid (NFKB inhibitor delta)
- Ptcra (pre T-cell antigen receptor alpha)
- Rag1 (recombination activating 1)
- Rorc (RAR-related orphan receptor C)
- Wnt5a (Wnt family member 5A)
- Zc3h8 (zinc finger CCCH type containing 8)
